Organism: Homo sapiens
Source: Gene Ontology annotations
Aspect: cellular component
Evidence codes: IEA electronic annotation; TAS traceable author statement

Genes annotated directly (3):
- LAMA3 (laminin subunit alpha 3): part of, TAS PMID:21421915; IEA
- LAMB3 (laminin subunit beta 3): part of, TAS PMID:21421915; IEA
- LAMC2 (laminin subunit gamma 2): part of, TAS PMID:21421915; IEA

GO term: laminin-3B32 trimer
A laminin complex composed of alpha3B, beta3 and gamma2 polypeptide chains.
Identifier: GO:0061801
Synonyms: laminin 3B32 complex; laminin-5B complex
Parent terms: is a laminin trimer
